Organism: Drosophila melanogaster
Source: Alliance of Genome Resources curated wild-type expression

Genes expressed here (1):
- tim (timeless): (third instar larval stage, immunohistochemistry) PMID:17099895; (third instar larval stage, in situ reporter) PMID:17099895

Structure: larval Pdf negative s-LNv neuron
Larval s-LNv neuron that does not express Pdf (FBgn0023178). It innervates the larval optic neuropil significantly and projects to a broader domain than the four Pdf positive s-LNv neurons (Keene et al., 2011), including the lateral horn and mushroom body accessory calyx (Larderet et al., 2017). There is only one of these cells per hemisphere and it is cholinergic (Larderet et al., 2017).
Identifier: FBbt:00100178
Synonyms: larval 5th-LaN
Parent terms: is a larval visual projection interneuron; is a larval lateral horn neuron; is a larval cholinergic neuron; is a larval s-LNv neuron; is a mushroom body extrinsic neuron
